GO term: negative regulation of appetite
Species: Xenopus tropicalis
Database: Gene Ontology annotations
Description: Any process that reduces appetite.
Identifier: GO:0032099
Synonyms: down regulation of appetite; down-regulation of appetite; downregulation of appetite
Parent terms: is a negative regulation of response to food; is a regulation of appetite
Child terms with annotated genes: negative regulation of appetite by leptin-mediated signaling pathway (1)
Aspect: biological process
Evidence codes: IBA biological aspect of ancestor; IEA electronic annotation

Genes annotated directly (2):
- cartpt (CART prepropeptide): acts upstream of or within, IEA | involved in, IBA
- gdf15 (growth differentiation factor 15): involved in, IBA

Genes annotated directly: acts upstream of or within, IEA (5):
- cartptl (CART prepropeptide like)
- LOC100492550 (cocaine- and amphetamine-regulated transcript protein)
- LOC116406645 (cocaine- and amphetamine-regulated transcript protein-like)
- LOC116406646 (cocaine- and amphetamine-regulated transcript protein-like)
- MGC145330 (uncharacterized protein MGC145330)

Further genes annotated to more specific terms (1):
lep
